Organism: Mus musculus
Source: Gene Ontology annotations
Aspect: biological process
Evidence codes: IEA electronic annotation; IGI genetic interaction; IMP mutant phenotype

Genes annotated directly (4):
- Hoxa2 (homeobox A2): acts upstream of or within, IGI with Hoxb2 (results in development of rhombomere 3) PMID:7508007 | involved in, IEA
- Egr2 (early growth response 2): acts upstream of or within, IGI with Hoxa1 (results in development of rhombomere 4) PMID:9806922
- Hoxb2 (homeobox B2): acts upstream of or within, IGI with Hoxa2 (results in development of rhombomere 3) PMID:10230789 | involved in, IEA
- Hoxa1 (homeobox A1): acts upstream of or within, IGI with Egr2 (results in development of rhombomere 3) PMID:9806922; IMP (results in development of rhombomere 3) PMID:9806922

GO term: rhombomere 3 development
The process whose specific outcome is the progression of rhombomere 3 over time, from its formation to the mature structure. Rhombomeres are transverse segments of the developing rhombencephalon. Rhombomeres are lineage restricted, express different genes from one another, and adopt different developmental fates. Rhombomeres are numbered in anterior to posterior order.
Identifier: GO:0021569
Parent terms: is a rhombomere development
Child terms with annotated genes: rhombomere 3 morphogenesis (2)
